Organism: Homo sapiens
Source: miEAA, miRTarBase mature

microRNAs (3):
hsa-miR-20a-5p hsa-miR-192-5p hsa-miR-215-5p

microRNA set: KDM4D
